# familial hypobetalipoproteinemia 1

Organism: Mus musculus
Source: Alliance of Genome Resources disease annotations
Evidence codes: IEA electronic annotation

A hypobetalipoproteinemia that has material basis in mutation in the APOB gene on chromosome 2p24.

Associated genes (1):
- Apob (apolipoprotein B): implicated via orthology, IEA based on APOB (Hsa)

Identifier: DOID:0111062
Synonyms: Abetalipoproteinemia, Normotriglyceridemic, Steinbert Type; Acanthocytosis with Hypobetalipoproteinemia; Apolipoprotein B Deficiencies; Apolipoprotein B Deficiency; Apolipoprotein B Deficiency Disease; Familial Hypobetalipoproteinemia, Apolipoprotein B
Parent terms: is a hypobetalipoproteinemia
